ZNF212 (zinc finger protein 212)
Homo sapiens, ChIP-Atlas target genes

Method: ChIP-seq peaks within 1 kb of the transcription start site, averaged over public experiments; at most 1,000 genes are listed

Genes ranked by mean peak score (106):
GBA1, PAXBP1, STX6, WDR74, MTRNR2L2, DNAJB4, OPLAH, NDUFAB1, DDAH2, BCL9, MTRNR2L8, NPAS4, ANXA2, GAL3ST4, GAGE2C, GAGE2B, GAGE2A, ASIC4, GBP1, NUP214, SIRT4, USP17L5, USP17L30, USP17L29, USP17L28,
USP17L27, USP17L26, USP17L25, USP17L24, MAPK1, H2AC11, POMZP3, SNAP29, PI4KA, PRKRIP1, CUL7, GP1BB, LZTR1, PPIL2, ZMYM3, PDE4A, NAGLU, MRPL40, HIRA, TTI2, CRKL, SCRIB, SPATC1L, UBE3C, H1-2,
RRP1, TOP3B, WASHC2C, H2BC11, VARS2, SUMF2, PRAME, ADARB1, PPFIA4, IPO13, SNX16, MRPL53, BCAP29, VPS33A, SCAMP3, SYCE2, ATP5F1E, C12orf57, C6orf47, C5orf24, PDF, MDGA1, DGCR8, H2BC5, H1-4,
FANCD2, EIF2D, POLR2J3, HEMK2, SEC24C, TIMELESS, SLC35A2, EHMT1, POLD1, NOTCH2NLA, THAP7, FBXW2, XYLB, RAD23A, DNAJC9, VPS28, CCDC124, CHMP2A, TENT2, POFUT4, CCNL1, XRCC2, TRIAP1, DHDDS, RALGDS,
PABPN1, CHEK1, HNRNPH1, SLC35E2B, WDR4, H4C11
